Organism: Homo sapiens
Source: Rat Genome Database disease ontology annotations
Evidence codes: IAGP association of genotype and phenotype

Genes annotated directly (2):
- APOB (apolipoprotein B): IAGP from ClinVar; IAGP from ClinVar PMID:1431583; IAGP from ClinVar PMID:14732481; 21 more
- LOC106560211: IAGP from ClinVar PMID:25741868

Disease: Familial Hypercholesterolemia due to Ligand-Defective Apolipoprotein B
Identifier: DOID:9000699
Synonyms: apolipoprotein B 100, familial defective; Apolipoprotein B 100, Familial Ligand Defective; hypercholesterolemia due to arg3500 mutation of Apo B-100
Parent terms: is a familial hypercholesterolemia
